# NRBP1 (nuclear receptor binding protein 1)

Organism: Homo sapiens
Source: KEA3, Cheng.PPI library
Content: binding partners compiled by Cheng and colleagues

Interacting proteins (15):
GSK3B ELOB CSNK2B LRIF1 ELOC TK1 COPS5 PPP1CC MLF1 GADD45A TSC22D1 TSC22D4 RIBC2 RAC3 RIF1
